Organism: Homo sapiens
Source: Enrichr library DisGeNET
Set type: genes associated with a disease
Resource: https://www.disgenet.org

Genes (68):
- IL1A (interleukin 1 alpha)
- RAF1 (Raf-1 proto-oncogene, serine/threonine kinase)
- ZHX2 (zinc fingers and homeoboxes 2)
- IFNG (interferon gamma)
- MAPK1 (mitogen-activated protein kinase 1)
- CD14 (CD14 molecule)
- TNF (tumor necrosis factor)
- MAP2K1 (mitogen-activated protein kinase kinase 1)
- HLA-A (major histocompatibility complex, class I, A)
- JAG2 (jagged canonical Notch ligand 2)
- CSF1 (colony stimulating factor 1)
- TRBV20OR9-2 (T cell receptor beta variable 20/OR9-2 (non-functional))
- IGK (immunoglobulin kappa locus)
- GSN (gelsolin)
- CCR7 (C-C motif chemokine receptor 7)
- NR0B2 (nuclear receptor subfamily 0 group B member 2)
- FADD (Fas associated via death domain)
- BCL2A1 (BCL2 related protein A1)
- TP53 (tumor protein p53)
- PTPN6 (protein tyrosine phosphatase non-receptor type 6)
- MCL1 (MCL1 apoptosis regulator, BCL2 family member)
- NRAS (NRAS proto-oncogene, GTPase)
- OAT (ornithine aminotransferase)
- CASP8 (caspase 8)
- CCR6 (C-C motif chemokine receptor 6)
- MME (membrane metalloendopeptidase)
- CD83 (CD83 molecule)
- AR (androgen receptor)
- RELN (reelin)
- ARAF (A-Raf proto-oncogene, serine/threonine kinase)
- LOC112268354 (killer cell immunoglobulin-like receptor 2DL4-like)
- NOTCH1 (notch receptor 1)
- CD34 (CD34 molecule)
- TUBA1A (tubulin alpha 1a)
- PDGFRA (platelet derived growth factor receptor alpha)
- LHCGR (luteinizing hormone/choriogonadotropin receptor)
- CFLAR (CASP8 and FADD like apoptosis regulator)
- FOXP3 (forkhead box P3)
- CDK5 (cyclin dependent kinase 5)
- CCL22 (C-C motif chemokine ligand 22)
- CD68 (CD68 molecule)
- BW61
- CDKN1A (cyclin dependent kinase inhibitor 1A)
- CTLA4 (cytotoxic T-lymphocyte associated protein 4)
- KITLG (KIT ligand)
- IL1B (interleukin 1 beta)
- BRAF (B-Raf proto-oncogene, serine/threonine kinase)
- CDKN2A (cyclin dependent kinase inhibitor 2A)
- CD1A (CD1a molecule)
- CD207 (CD207 molecule)
- PDGFB (platelet derived growth factor subunit B)
- BCL2 (BCL2 apoptosis regulator)
- IL17A (interleukin 17A)
- PECAM1 (platelet and endothelial cell adhesion molecule 1)
- FSHR (follicle stimulating hormone receptor)
- EPHB2 (EPH receptor B2)
- KIT (KIT proto-oncogene, receptor tyrosine kinase)
- MAP2K7 (mitogen-activated protein kinase kinase 7)
- FLT3LG (fms related receptor tyrosine kinase 3 ligand)
- IL1RN (interleukin 1 receptor antagonist)
- CCL17 (C-C motif chemokine ligand 17)
- MAP3K1 (mitogen-activated protein kinase kinase kinase 1)
- SPP1 (secreted phosphoprotein 1)
- HLA-DRB1 (major histocompatibility complex, class II, DR beta 1)
- MMP12 (matrix metallopeptidase 12)
- KIR2DL4 (killer cell immunoglobulin like receptor, two Ig domains and long cytoplasmic tail 4)
- MYD88 (MYD88 innate immune signal transduction adaptor)
- IFNGR1 (interferon gamma receptor 1)

Set: Histiocytosis, Langerhans-Cell
